Organism: Caenorhabditis elegans
Source: Alliance of Genome Resources curated wild-type expression

Genes expressed here (5):
- egl-18 (Putative transcription factor egl-18): (Nematoda Life Stage, in situ reporter) PMID:11532911
- elt-6 (Transcription factor elt-6): (Nematoda Life Stage, in situ reporter) PMID:11532911
- hlh-2 (Helix-loop-helix protein hlh-2): (Nematoda Life Stage, immunohistochemistry) PMID:9187144
- med-1 (GATA-type domain-containing protein): (Nematoda Life Stage, in situ reporter) PMID:11463373
- pha-4 (Defective pharyngeal development protein 4): (Nematoda Life Stage, in situ reporter) PMID:18587405

Structure: MSpapap
embryonic cell
Identifier: WBbt:0005968
Parent terms: is a embryonic cell
